Gene list: flavedo
Species: Homo sapiens
Database: Harmonizome dataset TISSUES Text-mining Tissue Protein Expression Evidence Scores
Description: Oil exists in the yellow layer of the peel of the lemon which is known as the flavedo. It is found in balloon-like cells called oil glands. (BRENDA Tissue and Enzyme Source Ontology, BTO_0000465)
Set type: tissue
Association: protein-tissue associations from automated text-mining of biomedical literature
Measurement: association by text-mining

Genes (13):
- MACF1 (microtubule actin crosslinking factor 1)
- BRIX1 (biogenesis of ribosomes BRX1)
- PRODH (proline dehydrogenase 1)
- CLPS (colipase)
- CST4 (cystatin S)
- NRTN (neurturin)
- CTSA (cathepsin A)
- TRIM37 (tripartite motif containing 37)
- LOX (lysyl oxidase)
- CR1 (complement C3b/C4b receptor 1 (Knops blood group))
- FGFR1 (fibroblast growth factor receptor 1)
- FGF1 (fibroblast growth factor 1)
- MGAM (maltase-glucoamylase)
